Organism: Caenorhabditis elegans
Source: Alliance of Genome Resources disease annotations
Evidence codes: IEA electronic annotation

Associated genes (1):
- unc-30 (Homeobox domain-containing protein;Homeobox protein unc-30): implicated via orthology, IEA based on PITX2 (Hsa), pitx2 (Dre)

Further genes annotated to more specific terms (1):
dbl-1

Disease: Axenfeld-Rieger syndrome
An eye disease characterized by anterior segment ocular dysgenesis in addition to systemic abnormalities such as dental, cardiac, craniofacial, and abdominal wall defects.
Identifier: DOID:14686
Synonyms: Axenfeld anomaly; Axenfeld-Rieger anomaly; Axenfeld-Rieger anomaly with or without cardiac defects and/or sensorineural hearing loss; Axenfeld syndrome; iridogoniodysgenesis with somatic anomalies; RGS - Rieger syndrome
Parent terms: is a autosomal dominant disease; is a syndrome; is a Eye Abnormalities
Child terms with annotated genes: Axenfeld-Rieger syndrome type 1 (1); Axenfeld-Rieger syndrome type 3 (1)
